GO term: HULC complex
Species: Mus musculus
Database: Gene Ontology annotations
Description: A ubiquitin ligase complex that contains two RING finger proteins, which have ubiquitin ligase activity, in addition to a protein with ubiquitin-conjugating enzyme activity; catalyzes the ubiquitination of histone H2B at lysine 119 (or the equivalent residue). In Schizosaccharomyces the subunits are Rhp6, Shf1, Brl2/Rfp1 and Brl1/Rfp2.
Identifier: GO:0033503
Parent terms: is a ubiquitin ligase complex; is a ubiquitin conjugating enzyme complex; part of chromatin
Aspect: cellular component
Evidence codes: IBA biological aspect of ancestor; IEA electronic annotation; ISO sequence orthology; ISS sequence or structural similarity

Genes annotated directly (4):
- Ube2b (ubiquitin-conjugating enzyme E2B): part of, ISS; IBA; IEA; ISO
- Rnf20 (ring finger protein 20): part of, ISS; IBA; IEA; ISO
- Ube2a (ubiquitin-conjugating enzyme E2A): part of, ISS; IBA; ISO
- Rnf40 (ring finger protein 40): part of, ISS; IBA; IEA; ISO
